Organism: Homo sapiens
Source: ChEA3 tissue library, endocrine glands
Content: genes co-expressed with the factor in samples of this tissue

Co-expressed genes (300):
HOXA1 CCSAP HMOX1 HSPE1P27 PPAT MROH9 GLRA2 RP5-1009N12.1 VN1R71P ZRSR2P1 RP11-814E24.3 RP1-121G13.3 CTD-2370N5.3 ADGRE4P SNRPCP4 SYF2P2 RP11-321N4.5 NTAN1P2 TBX19 UBE2V2P2 RP11-501C14.7 RP11-82O19.2 WBP1LP7 NRBF2P3 RP11-439E19.6
RBMXL2 MTND6P7 GLULP3 PPATP1 FGL1 ZNF479 LGALS9B RP3-497J21.1 SIGLEC29P MIA-RAB4B RP11-467H10.1 AC015688.3 RP11-466C23.5 PIP5K1P2 PRELID3BP3 WDR45BP1 RPL7L1P9 CD200R1L CD200R1 KRTAP4-11 RHOXF1 CT45A10 BANF1P4 HMGB3P23 SPIC
GPBAR1 IFI44L RP11-139K1.2 RP11-136I14.3 OFCC1 RPL31P12 RP11-274B18.3 RP11-458I7.1 AC069154.4 RP11-364P2.2 HESX1 MTND1P11 DNAJC9 RP11-1195F20.7 CIR1P2 RP11-40B20.1 RP4-595K12.2 TMIGD3 DCLRE1CP1 CTD-2311A18.1 VIM2P AC006028.11 SUPT20HL2 RP11-444J21.2 TKTL1
SEPTIN7P5 RPL35P6 C22orf42 GABRA6 GAGE12E RP11-545M17.3 CXCR2P1 OR10AE1P SNX19P1 PROZ HPRT1 TAS2R46 AC005017.2 VDAC1P10 HPGDS NPM1P17 ZDHHC11 OR2AF1P CTD-2139B15.1 P2RY10BP RP11-534I8.1 PWP2 AL031601.4 RP4-717M23.2 RP11-382A20.1
GPR84 NCK1 SIGLEC14 GSTP1P1 TAF9B MMD MTCO1P17 HNRNPA1P31 CYP2A6 OR2T2 RP11-188C12.2 SRP54 RAP2B CTD-3018O17.6 DUTP8 ABCA11P LTN1 CT45A7 PP2D1 RARS1P1 ZCCHC8 FABP5P3 FEZ1 RPL36AP10 RECQL
RPSAP2 MARCHF1 RPSAP60 RPL21P44 CHAC2 ODF1 RP11-392A14.9 HK3 SIGLEC12 GNGT2 COX7CP1 RPL7P16 RP11-415D17.1 HNRNPA3P4 RNFT1P3 FCGR3A EBI3 MTND5P15 RP11-759A9.2 UBE2Q2P6 AP000705.8 APBB1IP KRT8P41 RP3-419C19.2 RP11-166J5.1
OASL PHB1P19 RP11-507K13.4 ARL2BPP4 SKP1P1 FOLR2 KRT18P26 RP11-157J24.1 RP11-1319K7.1 RP11-195E2.2 RP11-1217F2.22 DNAJA1P4 SDAD1P2 TASL ATP5PDP4 AC074141.1 SIGLEC9 OR10W1 MRPL9P1 ZBTB1 CTD-2537I9.19 MTND2P20 HNMT RP11-3J10.7 PRSS46P
KRT18P3 RAB40AL OXT AC002056.3 RP11-642D6.1 KRT8P48 CT47B1 DOK2 RP11-547L9.1 CDCA4P2 CEACAM4 TMEM14DP RBM22P13 ETV7 MAPK6P4 RTP1 IRF8 ZNF679 RP11-175P19.2 CTB-25J19.1 CTD-2335O3.2 KRTAP4-7 PRR5L NACAP6 SLC15A5
ST6GALNAC4P1 DAB2 CRYBB1 RUBCNL ITSN1 JKAMPP1 CYP2T1P ZNF12 CPNE8 AC135999.2 RP11-1315F8.2 RP11-1081L13.3 PRTFDC1 LILRA2 AVP RP11-643N23.1 OR52S1P OR4B2P OR10AA1P RP1-276J11.3 AC104306.4 RP11-139E19.2 TCAIM HAUS1P3 RPS12P2
RP4-630J13.1 DSTNP4 PTCD3 ACTG1P3 OR5M11 KDELR3 RP3-469D22.1 RP1-152L7.9 OR6C6 TMF1P1 NPM1P13 AC083863.5 IRAK2 HSF2BP RP11-107P7.6 GORAB PGGT1BP1 CTD-2014B16.1 KRT8P25 BORA LINC00265-2P RP11-215D10.1 CTBS PSMA3P1 PIP4K2A
TAS2R31 MTND4P21 ARHGAP25 LAGE3P1 RP11-754I20.3 RP11-129H15.4 RPSAP51 RP11-81M19.1 PHB1P7 HRH2 AP1S2 BAG4 ZNF451 WDR75 GPHRA RPL7P45 LIPT1P1 RPA2P1 DOCK4 WI2-89927D4.1 SRD5A3P1 RP11-312A15.3 CMKLR1 STX8P1 C1orf162
E2F3 PRSS41 RNASE1 RP11-331F4.4 AC092568.1 NPM1P36 C1QL3 RPL35AP3 CTSL3P CD5L NUDT16L2P PFKFB4 PTH2R CH17-13I23.1 TTC21A NPM1P2 PACRGL VNN1 DYNLT2 CEACAM21 MYO19 SMARCE1P2 GAPDHP36 OR5K2 CTD-3006G17.2

Transcription factor: POU3F2 (POU class 3 homeobox 2)
